GRK4
Homo sapiens, Harmonizome dataset KEA Substrates of Kinases

G protein-coupled receptor kinase 4. This gene encodes a member of the guanine nucleotide-binding protein (G protein)-coupled receptor kinase subfamily of the Ser/Thr protein kinase family. The protein phosphorylates the activated forms of G protein-coupled receptors thus initiating its deactivation. This gene has been linked to both genetic and acquired hypertension. Several transcript variants encoding different isoforms have been found for this gene. [provided by RefSeq, Nov 2013] (NCBI Entrez Gene Database, 2868)

Link: http://www.ncbi.nlm.nih.gov/gene/2868
Set type: kinase
Association: substrate-kinase associations from low-throughput or high-throughput phosphoproteomics data
Measurement: association by data aggregation

Genes (1):
- BDKRB2 (bradykinin receptor B2)
